Transcription factor: TCFL5 (transcription factor like 5)
Species: Homo sapiens
Database: ChEA3 tissue library, fibroblast
Content: genes co-expressed with the factor in samples of this tissue

Co-expressed genes (300):
BEND7P1 OR7E156P MTND6P6 RP11-73B8.2 AC092881.1 RP11-763B22.11 OR7E29P RP11-157J24.1 AC073264.6 CLPTM1L RPS26P11 AC003989.4 BNIP3P30 GID8 MSH6 ZNF699 MRGBP KRT18P51 ZNF251 ZFP30 VN1R88P MAPK9 ZNF479 ARFGEF2 KRT17P8
ADARB1 H2AC19 MOSMO TRIP12 PLET1 LIFR AC002310.11 DEK MTND5P16 BNIP3P35 LMNB2 ZNF492 SLC9A3P2 ZBTB5 YWHAZP4 MSH2 CTBP2P1 ZNF723 ZNRF3 ESCO2 H2AC11 AXIN1 LSM14B C1QL4 DIDO1
AC004004.2 SKP2 OR2L13 DHRS2 USP25 OR7H1P ICE1 AACSP1 FAM219B TRIO H1-2 LRPPRC BNIP3P31 OR7E19P ZSCAN29 TOPBP1 UBTFL3 WDR74 ZNF354C AC006026.1 MCFD2 TEX19 CCDC144NL MARK2P11 DPY19L1
SFTA3 ZNF733P STAU1 ZNF607 FOXN2 MCM2 CH17-53B9.2 FRG2EP H1-4 RPL31P61 H2BC18 RP11-51F16.9 ZNF679 RPL10AP1 NUCKS1 H3C10 HDLBP UBE2SP1 LYPD6 PRKCE SMCHD1 MEX3D PDS5A SLC2A12 RP11-451H23.1
H2AC13 MTMR12 H1-5 ZNF354B RP11-85L21.5 DPY19L1P2 NUAK1 UBE2SP2 ZNF676 AP000925.2 GZF1 RP11-175I17.6 ADCY9 PPP4R1 CENPB PPP1R26 RP11-574K11.27 TRIM65 EIF3B USP1 ZNF841 CCDC186 ZNF680P1 AARS2 FIGNL1
DNAJC5 SUMO1P2 POLR2M FTCD KRT18P26 RP11-365O16.1 CTD-2012B7.1 ANAPC1 RP11-392A14.9 RPRD1B BACH1 TMPO UBA2 LONRF2P1 HELZ2 NUP155 MCM3AP MPP7 ZNF839 KRT18P23 ATP11B HMGB1P44 PPP4R2 ZNF730 SP3
RTL6 AC013461.1 AC125238.2 CTBP1 CEP192 RYK MTND4LP1 TRAPPC10 OGFR THAP12P8 H2BC8 EIF2A PANK3 MLEC MYBL2 TBCE YES1 RNMT TASOR2 DRD4 AC092664.1 KNTC1 TTC7A E2F1 TRMT112P3
WRNIP1 KDM5D TRIP13 MEIOB GON4L H2AZ2 H3C8 PRKY STOX1 USP37 H2BC27P ABCB10 SAMD7 DLG1 POFUT1 DPY19L4 GPR22 LMNB1 LDHAP2 H3C7 MPHOSPH9 ZNF638 NKX2-1 RBL1 PPM1B
WWC3 RP11-713H12.2 WDR76 ZNF849P CEP131 SCN8A RP11-1415C14.4 CERS6 RPS3AP50 ZNF727 H3C3 FARP2 ALYREF RPS15A PRX RP3-486D24.1 NSD2 RP11-589F5.4 CYCSP43 NAGPA NUP153 FBXW11 SENP3 DENND2C YTHDF1
TAF4 HLTF MTREX BLTP2 SUN1 CCT5 AJAP1 DYRK1A IL11RA ZNF236 DNAJA1P1 H2BC9 RFC1 PLEKHJ1 FSTL1 ZNF729 RPL37 ZXDC RPL13P12 CBX3 RP1-34B20.21 IGLV1-51 ZNF714 DHX40 H2AC14
PRKAA1 H3C12 HASPIN SPATA31C2 VAPB AMFR POLA1 ZNF182 CMTR1 GMEB2 RP11-674E16.1 ZFYVE9 SERPINB11 GDI2P2 SUMO2P1 ATP8B1 PPP3CB GOLGA3 MTCO1P45 POLQ RLIM SCAF8 LYPD6B TMEM65 MIB1
H2BC11 LEMD2 RNF141 H2BC5 ESYT2 RP11-10F11.3 BOLA3P1 ZNF736 TASOR SUZ12 RP11-440D17.2 CYTH3 PIP4K2B FBXO11 FOXJ3 SNX30 SIN3A CUL9 RPL21P38 GNB4 AC007969.4 LMBRD2 EEIG2 RP11-740C1.2 RPL21P41
